Gene set: GOBP_LYMPHOCYTE_ACTIVATION_INVOLVED_IN_IMMUNE_RESPONSE
Species: Homo sapiens
Database: MSigDB 2026.2.Hs, GO biological process
Description: lymphocyte activation involved in immune response
Exact source: GO:0002285

Members (197):
GATA3 PSMB8 IL23A IFNA8 PCK1 LGALS9 IL10 NKG7 MTOR RAG2 CD80 MLH1 HLA-F IFNA7 LY9 STAT3 RIF1 HLA-DMB STX11 NOTCH2 TNFSF13 TFRC HMGB1 CDH17 FCGR2B
SLAMF6 IL12RB1 RARA PSMA3 RC3H1 PLXNA1 IFNA17 BRD4 DLL1 LIG4 SHLD1 JMJD1C IL6R PARP3 F2RL1 IFNK TNFSF4 SMAD7 LEF1 IL18 STAT5A MSH2 FOXP3 IFNA2 TREM2
HSPD1 LGALS3 IRF4 PMS2 IFNB1 EIF2AK4 IL6ST SLC15A4 OPA1 TYROBP NBN CD69 IL23R CD40LG CD160 MIR21 PSMB9 SANBR CCR6 IL21 LCP1 MYB GPR183 STXBP2 SHLD3
ITGAL JUNB SPI1 SOCS5 KMT5C CORO1A TBX21 HLA-DRA TP53BP1 PSMA1 IFNW1 AP1G1 ICAM1 SEMA4A PCYT1A CD86 IL4 PSMA6 ZC3H12A NLRP3 CEACAM1 XBP1 IL18RAP KLRC2 CR1
IFNA6 IL18R1 MALT1 TGFB1 RORC MAD2L2 LAMP1 IL2 LFNG KMT5B STAT4 PHF14 CD180 JAK3 IL12B TAOK3 CD81 PAXIP1 DOCK11 ENTPD7 NFKBIZ PSMA2 CD1C PSMB1 RC3H2
LGALS1 TMEM98 PSMA5 CD74 PTK2B EOMES PSMB2 CRACR2A MDK KMT2A ASCL2 KLRF2 IFNL1 LOXL3 SEMA6D IFNA21 SPN HLA-DRB1 MFNG CD19 ANXA1 SHLD2 GAPT PSMB3 ADAM10
IFNA4 SLC11A1 IFNA14 DOCK10 VAMP7 MEN1 RNF168 DDRGK1 NCKAP1L CLCF1 ST3GAL1 IFNE EXOSC6 RNF8 CD244 HMCES LILRB1 RORA SOCS3 SUPT6H IL27 VAMP8 IL6 BATF IFNA5
SNAP23 PSMA7 PSMA4 EP300 BRD2 IL40 JAK1 MSH6 IRF8 IFNA16 IFNA10 EXOSC3 HAVCR2 TNFSF18 FCGR3A CD46 PSMB10 CCL19 POU2AF1 PSMB4 NFKBID PRKCZ
